Organism: Canis lupus familiaris
Source: Gene Ontology annotations
Aspect: cellular component
Evidence codes: IBA biological aspect of ancestor; IEA electronic annotation

Genes annotated directly (1):
- PKD2 (polycystin 2, transient receptor potential cation channel): located in, IEA

Genes annotated directly: is active in, IBA | located in, IEA (4):
CLASP1, CLASP2, PHLDB1, PHLDB2

GO term: basal cortex
The region that lies just beneath the plasma membrane on the basal edge of a cell.
Identifier: GO:0045180
Parent terms: is a cell cortex region; part of basal part of cell
